Organism: Schizosaccharomyces pombe
Source: PomBase single-locus phenotype annotations

Genes whose perturbation gives this phenotype (9):
- bgs1 (primary septum and spore wall linear 1,3-beta-glucan synthase catalytic subunit Bgs1): cps1-12 (unknown, Not assayed or wild type, Enzyme assay data) PMID:15470240
- mtl2 (protein Mtl2): mtl2delta (deletion, cell growth assay) PMID:23907979
- pmr1 (P-type calcium transport ATPase Pmr1): pmr1delta (deletion, Enzyme assay data) PMID:15470240; cps5-138 (partial_amino_acid_deletion, Not assayed or wild type, Enzyme assay data) PMID:15470240
- rgf3 (RhoGEF for Rho1, Rgf3): ehs2-1 (amino_acid_mutation, Not assayed or wild type, cell growth assay) PMID:15546915
- apm1 (AP-1 complex subunit mu): apm1delta (deletion, Enzyme assay data) PMID:27974503
- rho1 (Rho family GTPase Rho1): rho1-T20N (amino_acid_mutation, Overexpression, Enzyme assay data) PMID:9372443; rho1-F40Y (amino_acid_mutation, Overexpression, Enzyme assay data) PMID:9372443; rho1-596 (amino_acid_mutation, Not assayed or wild type, Enzyme assay data) PMID:23934882; 3 more
- cwg2 (geranylgeranyltransferase type 1 beta subunit Cwg2): cwg2-1 (amino_acid_mutation, Not assayed or wild type, Enzyme assay data) PMID:8262067
- eng1 (cell septum surface endo-1,3-beta-glucanase Eng1): eng1delta (deletion, Enzyme assay data) PMID:19542306
- clc1 (clathrin light chain Clc1): clc1delta (deletion, Enzyme assay data) PMID:23977061; clc1+ (wild_type, Knockdown, Enzyme assay data) PMID:23977061

Further genes annotated to more specific terms (2):
- eng2 (endo-1,3(4)-beta-glucanase)
- bgs2 (spore wall 1,3-beta-glucan synthase catalytic subunit Bgs2)

Phenotype: decreased 1,3-beta-D-glucan synthase activity
A molecular function phenotype in which the observed rate of 1,3-beta-D-glucan synthase activity is decreased.
Identifier: FYPO:0002159
Synonyms: reduced 1,3-beta-D-glucan synthase activity
Parent terms: is a decreased catalytic activity; is a abnormal 1,3-beta-D-glucan synthase activity
Child terms with annotated genes: decreased 1,3-beta-D-glucan synthase activity during sporulation (2)
